Atf3 (activating transcription factor 3)
Mus musculus, TransmiR v3, literature

Repressed microRNAs (1):
- mmu-mir-33: RAW264.7, ChIP; PMID 31709711
